GO term: cellular response to menadione
Species: Candida parapsilosis CDC317
Database: Gene Ontology annotations
Description: Any process that results in a change in state or activity of a cell (in terms of movement, secretion, enzyme production, gene expression, etc.) as a result of a menadione stimulus. Menadione (also called vitamin K3) is a naphthoquinone having a methyl substituent at the 2-position.
Identifier: GO:0036245
Synonyms: cellular response to vitamin K3
Parent terms: is a cellular response to vitamin K
Aspect: biological process
Evidence codes: IEA electronic annotation

Genes annotated directly (1):
- GLR1 (glutathione-disulfide reductase): acts upstream of or within, IEA
